GO term: K48-linked polyubiquitin modification-dependent protein binding
Species: Nakaseomyces glabratus CBS 138
Database: Gene Ontology annotations
Description: Binding to a protein upon poly-ubiquitination formed by linkages between lysine residues at position 48 in the target protein.
Identifier: GO:0036435
Parent terms: is a polyubiquitin modification-dependent protein binding
Aspect: molecular function
Evidence codes: IEA electronic annotation

Genes annotated directly (1):
- CAGL0I06787g: enables, IEA
